DNASE1L3 (Homo sapiens): relations recorded in MSigDB transcription factor motif sets

DNASE1L3 has its expression controlled by ALX1; GATA1; IRF1; IRF2; STAT5A; TRAF4.